positive regulation of lipid metabolic process
Homo sapiens, Harmonizome dataset GO Biological Process Annotations 2025

Any process that activates or increases the frequency, rate or extent of the chemical reactions and pathways involving lipids. (Gene Ontology, GO_0045834)

Link: http://amigo.geneontology.org/amigo/term/GO:0045834
Set type: biological process
Association: gene-biological process associations from curated gene annotations
Measurement: association by literature curation

Genes (28):
CREB1, ADIPOQ, HSD17B13, CREBL2, SIRT4, PPARD, ANGPTL3, AKT1, DISP3, APOA5, CLSTN3, PCK1, MLST8, SYCP2, RPTOR, APOA2, ZBTB20, IL1B, EEF1A2, PPARA, INS, PPARG, NR1H3, APOE, SCT,
MTOR, SORBS1, MLXIPL
